Organism: Homo sapiens
Source: DisGeNET, all sources
Class: Disease or Syndrome

Score below 0.1, mostly text-mined (19):
MMP9, ACTB, CHIT1, COMT, CYP2B6, IL1B, IL10, IL17A, MMP2, CCL5, TEAD1, TIMP1, TPT1, USP7, TRAF3IP2, IL37, MYDGF, IL25, RNA28SN5

Disease: Mycetoma
UMLS: C0024449
